# dihydrofolate reductase activity

Organism: Candida albicans SC5314
Source: Gene Ontology annotations
Aspect: molecular function
Evidence codes: IBA biological aspect of ancestor; IDA direct assay; ISS sequence or structural similarity

Catalysis of the reaction: 5,6,7,8-tetrahydrofolate + NADP+ = 7,8-dihydrofolate + NADPH + H+.

Genes annotated directly (1):
- DFR1 (dihydrofolate reductase): enables, IDA PMID:7916311; IDA PMID:3031460; ISS PMID:7916311; ISS PMID:9374515; 1 more

Identifier: GO:0004146
Synonyms: dihydrofolate reduction
Parent terms: is a oxidoreductase activity, acting on the CH-NH group of donors, NAD or NADP as acceptor
